# negative regulation of snRNA transcription by RNA polymerase II

Organism: Bos taurus
Source: Gene Ontology annotations
Aspect: biological process
Evidence codes: IEA electronic annotation

Any process that stops, prevents or reduces the frequency, rate or extent of snRNA transcription mediated by RNA polymerase II.

Genes annotated directly (1):
- CC2D1A (coiled-coil and C2 domain containing 1A): involved in, IEA

Identifier: GO:1905381
Synonyms: down regulation of snRNA transcription from Pol II promoter; down regulation of snRNA transcription from RNA polymerase II promoter; down-regulation of snRNA transcription from Pol II promoter; down-regulation of snRNA transcription from RNA polymerase II promoter; downregulation of snRNA transcription from Pol II promoter; downregulation of snRNA transcription from RNA polymerase II promoter
Parent terms: is a negative regulation of transcription by RNA polymerase II; is a regulation of snRNA transcription by RNA polymerase II
Regulates: negatively regulates snRNA transcription by RNA polymerase II
